CETIRIZINE HYDROCHLORIDE
Homo sapiens, DGIdb

Targets (8):
- CSF2 (colony stimulating factor 2): NCI
- IL2RA (interleukin 2 receptor subunit alpha): NCI
- HRH1 (histamine receptor H1): inhibitor; ChEMBL, GuideToPharmacology, TEND, TTD, TdgClinicalTrial
- CBFB (core-binding factor subunit beta): DTC
- KDM4A (lysine demethylase 4A): DTC
- RUNX1 (RUNX family transcription factor 1): DTC
- TPSD1 (tryptase delta 1): NCI
- TEK (TEK receptor tyrosine kinase): DTC
